Disease: stroke
Species: Homo sapiens
Database: Rat Genome Database disease ontology annotations
Description: A cerebrovascular disease that is characterized by disruption of blood flow to the brain resulting in damage to brain cells due to a lack of oxygen.
Identifier: DOID:0051061
Synonyms: Acute Cerebrovascular Accident; acute cerebrovascular accidents; Acute Stroke; Acute Strokes; Apoplexy; Brain Vascular Accident
Parent terms: is a cerebrovascular disease
Child terms with annotated genes: ischemic stroke (24); brain infarction (326); Lacunar Strokes (1)
Evidence codes: EXP inferred from experiment; IAGP association of genotype and phenotype; IDA direct assay; IEA electronic annotation; IEP expression pattern; IMP mutant phenotype; ISO sequence orthology

Genes annotated directly (194):
- IGF1R: IAGP PMID:18477064
- PRKAA2: EXP from CTD PMID:20847317
- HLA-DRB1: susceptibility, IAGP PMID:12373032
- NKX2-5: EXP from CTD PMID:29531354
- HLA-DQA1: susceptibility, IAGP PMID:11798899
- VEGFA: ISO PMID:11585245
- KIF5A: IAGP from ClinVar PMID:27957547
- ACAN: treatment, ISO PMID:24664200
- ERBB4: ISO PMID:15694257
- PROZ: IAGP PMID:15879328; IDA PMID:15879328
- TNNI3 (troponin I3, cardiac type): IEP PMID:15604421
- ANGPT1 (angiopoietin 1): ISO PMID:11822892; ISO PMID:17356562
- CASP3: ISO PMID:18463494
- CCL2: IAGP PMID:15308783; ISO PMID:18473828
- EPHX2: ISO PMID:18086949 | susceptibility, IAGP PMID:18323494; IAGP PMID:20065888
- IL18: ISO PMID:21171972
- ZFHX3: EXP from CTD PMID:29531354
- MAP3K7: treatment, ISO PMID:33434616
- IGF1: ISO PMID:15567334 | severity, IEP PMID:16882751
- PLA2G7: EXP from CTD PMID:21356620; IEP PMID:19644070
- TIMP1 (TIMP metallopeptidase inhibitor 1): ISO PMID:9472898
- MMP2: IEP PMID:16599837; ISO PMID:19840223
- GFRA1: ISO PMID:11476594
- IL4: IEP PMID:31465536
- FABP2: IAGP PMID:10946885
- MMP3 (matrix metallopeptidase 3): treatment, ISO PMID:24194350
- FGG: susceptibility, IAGP PMID:18278190
- ITGB3: EXP from CTD PMID:9445356; IAGP PMID:20846430; ISO PMID:15678115
- APOH: IDA PMID:14595478
- CD44: ISO PMID:16837837
- KIF6: IAGP PMID:19752551
- ESR2: treatment, ISO PMID:24406718
- CSPG4: ISO PMID:21951366
- FGB: IEA from GAD PMID:15118671 | susceptibility, IAGP PMID:18278190; IAGP PMID:24107890
- KNG1: susceptibility, IAGP PMID:26159646
- FBN1 (fibrillin 1): IAGP from ClinVar PMID:10533071
- CD63: IEP PMID:19233449
- NDUFC2: ISO PMID:26888427 | susceptibility, IAGP PMID:26888427
- CASZ1: EXP from CTD PMID:29531354
- TSPAN2: EXP from CTD PMID:29531354
- MMP12: EXP from CTD PMID:29531354
- WNT2B: EXP from CTD PMID:29531354
- RETN: IAGP PMID:19269054
- NOS1: ISO PMID:19408167
- KL: IAGP PMID:15677572
- CXCR3: EXP from CTD PMID:12374626
- HMGCR: IMP PMID:16316970; ISO PMID:16316970
- CASP2: ISO PMID:12067235
- IRF1: EXP from CTD PMID:12374626
- KDR: ISO PMID:20101028
- GAS6: IAGP PMID:15108283
- LRCH1: EXP from CTD PMID:29531354
- VKORC1: EXP from CTD PMID:16549638
- BMP4 (bone morphogenetic protein 4): ISO PMID:16730912
- F8: IEP PMID:15202164
- HSPA1B (heat shock protein family A (Hsp70) member 1B): IAGP PMID:15992611
- FCGR2A: susceptibility, IAGP PMID:19357503; IAGP PMID:20034444
- VCAM1: susceptibility, IAGP PMID:12393616
- AVP: IEP PMID:15897635
- ITGA2: susceptibility, IAGP PMID:25207168
- HMOX1: IDA PMID:14753445
- SOD1: EXP from CTD PMID:10698074
- HGF: treatment, ISO PMID:16421510
- APOD: ISO PMID:17851453
- LDLR: susceptibility, IAGP PMID:19589204
- ALDOC: IEP PMID:17053973
- ADAMTS2: susceptibility, IAGP PMID:22990015
- BCHE: IEP PMID:20464061
- PGF: ISO PMID:11939589
- PAOX: EXP from CTD PMID:16269634
- FGA: EXP from CTD PMID:29531354
- F12: susceptibility, IAGP PMID:15232129
- ACE: EXP from CTD PMID:15534175; IEA from GAD PMID:15118671; ISO PMID:21901125 | treatment, IMP PMID:15256675
- NOSTRIN: ISO PMID:11489260
- SELP: ISO PMID:20122276
- PTH: IEP PMID:23460043
- TGFB1: EXP from CTD PMID:12374626
- ASCL1: ISO PMID:16730914
- CAST (calpastatin): ISO PMID:20116408
- SH3PXD2A: EXP from CTD PMID:29531354
- IL10: ISO PMID:23981596 | severity, ISO PMID:15894335 | treatment, ISO PMID:23786953
- AGT: IEA from GAD PMID:15118671 | susceptibility, IAGP PMID:11754397; IAGP PMID:17299437
- SRC: ISO PMID:19741150
- PLAU: EXP from CTD PMID:12742636
- ZCCHC14: EXP from CTD PMID:29531354
- MTHFR: EXP from CTD PMID:15534175; IAGP PMID:15652605
- COL4A1: IAGP PMID:16374828
- SH2B3: EXP from CTD PMID:29531354
- IL4R: disease progression, IEP PMID:24386991 | susceptibility, IAGP PMID:14615367
- PTPN1: ISO PMID:32788467
- EDNRA: EXP from CTD PMID:29531354; ISO PMID:17597600
- HDAC2: IEP PMID:31465536; ISO PMID:24657831
- F13A1: IAGP PMID:11692020
- S100B: severity, IEP PMID:19959621; ISO PMID:17706250
- PITX2: EXP from CTD PMID:29531354
- ADAMTS12: susceptibility, IAGP PMID:22990015
- SERPINE1: IEP PMID:11450024
- PTGER4: ISO PMID:21965326
- IL1RN: EXP from CTD PMID:12374626; IDA PMID:22781338
- PPP1R15A: treatment, ISO PMID:24573692
- ENPP1: susceptibility, IAGP PMID:23422753
- F2: EXP from CTD PMID:15534175; IAGP from ClinVar PMID:14629473; IAGP from ClinVar PMID:20301327; 1 more
- NOS3: ISO PMID:18234158 | susceptibility, IAGP PMID:25263931 | treatment, ISO PMID:29152647
- HDAC4: ISO PMID:24657831
- EDN1: EXP from CTD PMID:20083630
- ANGPT2: ISO PMID:15637314
- GFAP: severity, IEP PMID:19959621
- CYP11B2: IAGP PMID:15894891
- ANK2: EXP from CTD PMID:29531354
- AGTR2 (angiotensin II receptor type 2): ISO PMID:19246705
- GPX3: IEP PMID:10446087
- LIF: IEP PMID:18042242
- PDE4D: IAGP PMID:14517540; IAGP PMID:16675738; IAGP PMID:16825591; 2 more
- AGXT2: IAGP PMID:25245031
- NOS2: EXP from CTD PMID:20083630; ISO PMID:21171972
- CDK6: EXP from CTD PMID:29531354
- PTGS2: EXP from CTD PMID:20083630; IAGP PMID:15138244
- SMOX: EXP from CTD PMID:16269634
- NEDD4L: ISO PMID:22417925
- THBD: IDA PMID:21645225; IEP PMID:20581778
- CXCL1: ISO PMID:21124781
- TNF: EXP from CTD PMID:10950380; ISO PMID:21171972 | susceptibility, IAGP PMID:14615367
- CSF3: IDA PMID:17656664
- TNFRSF11B (TNF receptor superfamily member 11b): IEP PMID:17258300
- ACHE: disease progression, IEP PMID:20464061
- ABCC8 (ATP binding cassette subfamily C member 8): IMP PMID:17673715; ISO PMID:16550187
- SELL: susceptibility, IAGP PMID:21465128
- UCP2: EXP from CTD PMID:12858170; IMP PMID:12858170
- ALB: EXP from CTD PMID:14514741 | disease progression, IEP PMID:8291969
- NEFL: IEP PMID:29967576
- SCNN1A: IAGP PMID:15734793
- TLR4: IEP PMID:20001205
- LCN2: IEP PMID:24916903
- HDAC9: EXP from CTD PMID:22306652
- TBX3: EXP from CTD PMID:29531354
- RNLS: IAGP PMID:21964580
- AHSG: IEP PMID:19029462
- PDGFRA: ISO PMID:15342968
- HTR4: EXP from CTD PMID:7886817
- NGF: ISO PMID:19061539
- MMP9: IDA PMID:16690896; ISO PMID:19556529
- C1orf167: IAGP PMID:31175347
- PDE3A: EXP from CTD PMID:29531354
- JAK2: ISO PMID:18079966
- MT-TL1: IAGP from ClinVar PMID:10799437
- ADM: ISO PMID:21695352
- HP: IAGP PMID:24567965; IEP PMID:12468764
- FOXF2: EXP from CTD PMID:29531354
- PAK1: IEP PMID:17997827
- KCNK3: EXP from CTD PMID:29531354
- IL6: EXP from CTD PMID:18319729; IAGP PMID:14512079
- NDFIP1: ISO PMID:22417925
- LPA: EXP from CTD PMID:10484779; IAGP PMID:18775538
- MAPK8: ISO PMID:10773432
- BDNF: treatment, ISO PMID:34284448
- IFNG: IEP PMID:31465536
- MIR494: severity, IEP PMID:31465536
- ALOX5AP: IAGP PMID:19373490; IEA from GAD PMID:15118671; ISO PMID:17922411
- VWF: IEA from GAD PMID:15118671
- ITGAV (integrin subunit alpha V): EXP from CTD PMID:9445356
- IL1B: EXP from CTD PMID:10950380
- ITGAM: treatment, ISO PMID:12805500
- APOE: IEA from GAD PMID:15118671
- TGFA (transforming growth factor alpha): ISO PMID:19248822
- NPPA: susceptibility, IAGP PMID:10525492; IAGP PMID:15017020; IAGP PMID:25452597
- ITGA2B: EXP from CTD PMID:9445356; ISO PMID:15678115
- HLA-DQB1: susceptibility, IAGP PMID:12373032
- ADIPOQ (adiponectin, C1Q and collagen domain containing): IEP PMID:20047566; ISO PMID:19699724
- MIF: IEP PMID:19131653; ISO PMID:19131653
- MYH15: IAGP PMID:19752551
- GSTM1: susceptibility, IAGP PMID:23590899
- PON2: IAGP PMID:12778447; IAGP PMID:17406108
- BCL2L1: ISO PMID:17301160
- NTRK2: treatment, ISO PMID:34284448
- NR3C1: ISO PMID:20858282
- PDE5A: ISO PMID:19729580
- NPY1R: ISO PMID:10891620
- AKT1: disease progression, ISO PMID:19440551
- APOA1 (apolipoprotein A1): EXP from CTD PMID:19433014
- PIK3CG: ISO PMID:21546487
- CTNNB1: IEP PMID:18241848
- CD40: IEP PMID:20456428
- NAA15: IAGP from ClinVar
- HDAC1 (histone deacetylase 1): ISO PMID:24657831
- RGS7: EXP from CTD PMID:29531354
- ABO: EXP from CTD PMID:29531354
- PLAT: EXP from CTD PMID:10171637; IDA PMID:7477192; IEP PMID:17689411
- CFH: ISO PMID:21695352
- F5: EXP from CTD PMID:15534175; IAGP from ClinVar PMID:11950065; IAGP from ClinVar PMID:12816860; 2 more
- AGER: susceptibility, IAGP PMID:16728681 | treatment, ISO PMID:21683770
- PRKCD: ISO PMID:17350602
- ICAM1 (intercellular adhesion molecule 1): EXP from CTD PMID:20083630 | treatment, ISO PMID:10066862
- PRPF8: EXP from CTD PMID:29531354
- MMP1: IDA PMID:11720009

Shown not to apply (3):
- IL10 : no association, IAGP PMID:16323614
- ITGA2 : no association, IAGP PMID:12871362
- MTHFR : no association, IAGP PMID:9840906

Further genes annotated to more specific terms (278):
A2M, ACE2, ACVR1, ACVR2B, ADH1B, ADK, ADNP, ADORA1, AHSP, AIF1, AIFM1, AK1, ALDH2, ALDH7A1, ALOX5, AMH, ANG, ANXA1, AP2B1, APAF1, APOA5, APOB, APP, AQP4, AR,
ARC, ARRB2, ATF3, ATP2B2, BAD, BAX, BCAN, BCL2, BECN1, BHMT, BNIP3, BNIP3L, BRINP3, C1QTNF6, C3, CACNA2D1, CALCA, CALCRL, CAMK2A, CARTPT, CASP6, CASP9, CBS, CCL3, CCL7,
CCR5, CD36, CD86, CD8A, CDK5, CLDN5, COL4A2, CORT, CREB1, CRH, CRLF2, CRP, CRTC1, CTSB, CUL4B, CXCL10, CXCL2, CXCR2, CYBB, CYP2E1, CYP2R1, DCX, DICER1, DNAH11, DNMT1,
DNMT3A, DYNLL1, ECE1, EGR1, EGR2, EGR4, EIF2S1, ELANE, ENG, EPCAM, EPHB2, EPN1, EPO, ERCC6, F11, F7, FADD, FGF2, FGF21, FOLH1, FOS, FSHB, G6PD, GABRA6, GAP43,
GAPDH, GCH1, GDNF, GHRL, GHSR, GLUL, GNB2, GP6, GPNMB, GPR17, GRIN1, GRIN2A, GRIN2B, GRIN3A, GRIN3B, GRN, GRPEL1, GSK3B, GSN, GZMB, H19, HAMP, HAS2, HBA1, HDAC5,
HIF1A, HLA-A, HLA-B, HMGB1, HNF1A, HNMT, HSPA4, HSPD1, HTR2B, HTRA1, HTRA2, HVCN1, IFNB1, IGF2, IKBKB, IL11, IL13, IL15, IL2, IL22, IL5, IL6R, IL6ST, IL7R, INA,
INHBA, IREB2, IRF4, IRF8, ITGA9, JUNB, KALRN, KCNK6, KCNN4, KIF11, LIG3, LINC02875, LIPG, LTA, LTC4S, MAG, MAP2, MAP3K5, MAPK1, MAPK3, MAPT, MDK, MEIS2, MGP, MIR107,
MIR132, MIR140, MIR145, MIR19A, MIR21, MIR210, MIR223, MIR29B1, MIR30A, MIR383, MMP14, MMP8, MSI1, MT-CO2, MT-CYB, MT-ND4, MT3, MTOR, MTR, MYRF, NAE1, NAMPT, NCAM1, NDUFA13, NEFH,
NEFM, NES, NFE2L2, NFKBIA, NGFR, NOD2, NOTCH3, NOX1, NPY, NQO1, NR1H3, NRG1, OGG1, PARG, PARK7, PARP1, PAWR, PBX1, PDGFRB, PDX1, PHACTR1, PLAUR, PLD1, POLB, PON1,
PPP1R1B, PPP2CA, PRCP, PRDM6, PRKCG, PRKCH, PROC, PROS1, PTGIS, PTPRZ1, RBFOX3, RBP4, RELN, RGMA, RPL28, RUNX1, S100A5, SCN7A, SERPINF1, SERPING1, SERPINH1, SH2D1A, SHH, SIRT1, SLC12A2,
SLC1A2, SLC2A1, SLC6A1, SLC9A1, SLPI, SMO, SNAP91, SOD2, SOS1, SPHK2, STAT3, TARDBP, TBX2, TBXAS1, TH, TLR2, TNFAIP6, TNFRSF1A, TOMM40, TPCN2, TREM1, TSLP, TYMS, UNC13A, UPP1,
VIM, XDH, XRCC1
